# PMC6292939-41598 2018 36168 MOESM8 ESM.xlsx-HNF4A-Unnamed 1 HNF4A

Organism: Homo sapiens
Source: Enrichr library Rummagene transcription factors
Set type: gene sets mined from supplementary tables of open-access papers
Resource: https://rummagene.com/

Genes (18):
APBB1, CDK18, CUX1, EEPD1, GRHL2, GRTP1, GTF2F2, KIAA1549, LRCH1, MTIF3, NGEF, NUFIP1, SEMA6C, SHARPIN, SMYD5, SPRYD7, VEGFA, ZFTA

Study: PMC6292939
